GO term: corticospinal neuron axon guidance
Species: Mus musculus
Database: Gene Ontology annotations
Description: The process in which the migration of an axon growth cone of a neuron that is part of the corticospinal tract is directed from the cerebral cortex layer V to the spinal cord dorsal funiculus in response to a combination of attractive and repulsive cues.
Identifier: GO:0021966
Synonyms: corticospinal neuron axon pathfinding
Parent terms: is a axon guidance; part of corticospinal tract morphogenesis
Child terms with annotated genes: corticospinal neuron axon guidance through spinal cord (1)
Aspect: biological process
Evidence codes: IMP mutant phenotype

Genes annotated directly (1):
- Scn1b (sodium channel, voltage-gated, type I, beta): acts upstream of or within, IMP (occurs in central nervous system) PMID:18354028

Further genes annotated to more specific terms (1):
- Slit2 (slit guidance ligand 2)
